Organism: Mus musculus
Source: miEAA, miRTarBase mature

microRNAs (6):
mmu-miR-344g-5p mmu-miR-541-5p mmu-miR-26a-5p mmu-miR-335-3p mmu-miR-511-5p mmu-miR-484

microRNA set: Mat2a
